# TG(22:0/22:5(7Z,10Z,13Z,16Z,19Z)/20:4(5Z,8Z,11Z,14Z))

Organism: Homo sapiens
Source: Harmonizome dataset HMDB Metabolites of Enzymes
Set type: metabolite
Association: protein-metabolite associations by manual literature curation
Measurement: association by literature curation

Genes (34):
APOA1, APOA4, APOA5, APOB, APOC3, APOE, CD36, CEL, CES1, CETP, CPT1A, CPT1B, CPT2, DGAT1, DGAT2, LIPA, LIPC, LIPE, LIPF, LIPG, LPL, MGLL, MOGAT1, MOGAT2, MOGAT3,
MTTP, P4HB, PLB1, PNLIP, PNLIPRP1, PNLIPRP2, PNPLA3, PNPLA4, SLC27A1

Link: http://www.hmdb.ca/metabolites/HMDB46945
